# frontotemporal dementia

Organism: Drosophila melanogaster
Source: Alliance of Genome Resources disease annotations
Evidence codes: IEA electronic annotation

A dementia characterized by progressive neuronal loss predominantly involving the frontal and/or temporal lobes of the brain resulting in a gradual and progressive decline in behavior or language.

Associated genes (7):
- caz (cabeza): implicated via orthology, IEA based on FUS (Hsa)
- CHMP2B (Charged multivesicular body protein 2b): implicated via orthology, IEA based on CHMP2B (Hsa), Chmp2b (Mmu)
- cocoon (cocoon): implicated via orthology, IEA based on TARDBP (Hsa), Tardbp (Mmu)
- tau (tau): implicated, CEA (TI{TI}tau<hTau.1N4R-V337M>) PMID:32292325; CEA (TI{TI}tau<hTau.1N4R-V337M>) PMID:35588988 | implicated via orthology, IEA based on MAPT (Hsa), ptl-1 (Cel)
- TBPH (TAR DNA-binding protein-43 homolog): implicated, CEA (P{UAS-TBPH.RNAi.D}unspecified) PMID:23727833; CEA (P{UAS-TBPH.D}unspecified) PMID:23727833; CEA (TBPH<G2>) PMID:28847811; 1 more | implicated via orthology, IEA based on TARDBP (Hsa), Tardbp (Mmu)
- TER94 (Transitional endoplasmic reticulum 94): implicated, CEA (P{UAS-TER94.E375Q.E575Q}unspecified) PMID:24799714; CEA (TER94<26-8>) PMID:24799714 | implicated via orthology, IEA based on Vcp (Mmu)
- Ubqn (Ubiquilin): implicated, CEA (P{KK100857}unspecified) PMID:29247619

Further genes annotated to more specific terms (30):
Hrb98DE Rpt6 betaTub85D ref(2)P alphaTub85E alphaTub67C Psn IKKepsilon Chchd2 betaTub60D Hrb87F CrebB CG31008 betaTub56D CG31007 Rpt6R CG31528 alphaTub84D betaTub97EF msi Atf-2 mask AnxB11 kay alphaTub84B
sqd GstO2 lic Rbp6 CG14718

Identifier: DOID:9255
Synonyms: DDPAC; disinhibition dementia parkinsonism amyotrophy complex; Disinhibition Dementia Parkinsonism Amytrophy Complex; Familial Pick's Disease; Familial Pick Disease; FLDEM
Parent terms: is a basal ganglia disease; is a Frontotemporal Lobar Degeneration
Child terms with annotated genes: inclusion body myopathy with Paget disease of bone and frontotemporal dementia (9); frontotemporal dementia 1 (2); amyotrophic lateral sclerosis type 6 (4); amyotrophic lateral sclerosis type 15 (2); amyotrophic lateral sclerosis type 22 (4); frontotemporal dementia 2 (2); Pick's disease (12); Frontotemporal Dementia and/or Amyotrophic Lateral Sclerosis (7)
